Organism: Drosophila melanogaster
Source: FlyEnrichr library GO Molecular Function 2018
Set type: genes annotated to a Gene Ontology molecular function

Genes (43):
CG11149, CG15483, CG3253, CG9171, Chsy, GlcAT-I, GlcAT-P, GlcAT-S, ttv, Ugt301D1, Ugt302C1, Ugt302E1, Ugt302K1, Ugt303A1, Ugt303B1, Ugt303B2, Ugt303B3, Ugt304A1, Ugt305A1, Ugt316A1, Ugt317A1, Ugt35A1, Ugt35B1, Ugt35C1, Ugt35D1,
Ugt35E1, Ugt35E2, Ugt36A1, Ugt36D1, Ugt36E1, Ugt36F1, Ugt37A1, Ugt37A2, Ugt37A3, Ugt37B1, Ugt37C1, Ugt37C2, Ugt37D1, Ugt37E1, Ugt49B1, Ugt49B2, Ugt49C1, Ugt50B3

Set: glucuronosyltransferase activity (GO:0015020)
